Compounds and their targets, Probes & Drugs
Organism: Homo sapiens

PD082740: DHFR (biochemical pActivity 7.78)
EDATREXATE: DHFR (biochemical pActivity 7.7; cellular pActivity 10.0); FOLA (biochemical pActivity 7.66)
ICX5608981: DHFR (biochemical pActivity 7.91; cellular pActivity 8.96)
PD167145: DHFR (biochemical pActivity 7.92); FOLA (biochemical pActivity 6.52)
ICX5608982: DHFR (biochemical pActivity 7.94)
L-MDAM: DHFR (biochemical pActivity 8.06)
PD182659: DHFR (biochemical pActivity 8.09)
PD008550: DHFR (biochemical pActivity 8.12); FOLA (biochemical pActivity 6.7)
ICX5609265: DHFR (biochemical pActivity 8.17)
PD082989: DHFR (biochemical pActivity 8.23)
PD082442: DHFR (biochemical pActivity 8.24)
ICX5609264: DHFR (biochemical pActivity 8.27); GLI1 (biochemical pActivity 5.8)
PD083562: DHFR (biochemical pActivity 8.28)
Sri-9439: DHFR (biochemical pActivity 8.37); FOLA (biochemical pActivity 9.01); PDF (inhibitor)
WR-158122: DHFR (biochemical pActivity 8.4)
PD182362: DHFR (biochemical pActivity 8.5)
PD132113: DHFR (biochemical pActivity 8.59)
PD083472: DHFR (biochemical pActivity 8.68); SLC19A1 (cellular pActivity 5.96)
PD182371: DHFR (biochemical pActivity 9.41)
PD081847: DHFR (biochemical pActivity 9.7)
METOPRINE: DHFR (biochemical pActivity 9.92); HNMT (inhibitor); PDF (inhibitor)
PDX: DHFR (cellular pActivity 10.74)
PD084830: DHFR (cellular pActivity 8.89)
CH-1504 L-ISOMER: DHFR (inhibitor)
compound 9 [PMID: 15615544]: DHFR (inhibitor; biochemical pActivity 10.47); SLC19A1 (inhibitor; biochemical pActivity 6.55; cellular pActivity 6.55)
PfDHODH-IN-1: DHOD (biochemical pActivity 4.5); DHODH (biochemical pActivity 7.39)
PD005072: DHOD (biochemical pActivity 4.67); DHODH (biochemical pActivity 7.34)
PD005074: DHOD (biochemical pActivity 4.69); DHODH (biochemical pActivity 8.12)
PD180230: DHOD (biochemical pActivity 4.75); DHODH (biochemical pActivity 5.73); PFF0160C (biochemical pActivity 4.75)
DHODH-IN-8: DHOD (biochemical pActivity 4.78); DHODH (biochemical pActivity 7.34)
hDHODH-IN-1: DHOD (biochemical pActivity 5.06); DHODH (biochemical pActivity 7.5); PFF0160C (inhibitor)
PD119570: DHOD (biochemical pActivity 5.33); DHODH (biochemical pActivity 5.74)
PD179582: DHOD (biochemical pActivity 5.4)
PD004677: DHOD (biochemical pActivity 5.54); DHODH (biochemical pActivity 7.15)
PD119572: DHOD (biochemical pActivity 5.71); DHODH (biochemical pActivity 6.47)
DHODH-IN-4: DHOD (biochemical pActivity 5.86); DHODH (biochemical pActivity 7.2)
PfDHODH-IN-2: DHOD (biochemical pActivity 5.95)
WAY-229387: DHOD (biochemical pActivity 6.21)
WAY-312344: DHOD (biochemical pActivity 6.46); PFF0160C (biochemical pActivity 6.46)
GNF-PF-85: DHOD (biochemical pActivity 6.48); PFF0160C (biochemical pActivity 6.48)
